Increased cerebral lipofuscin (HP:0011813)
Homo sapiens, Enrichr library Human Phenotype Ontology

Set type: genes associated with a phenotype
Resource: http://www.human-phenotype-ontology.org/

Genes (9):
CLN5 TPP1 CLN6 CLN3 DNAJC5 CLN8 PSAP CTSD PPT1
